Organism: Homo sapiens
Source: Enrichr library lncHUB lncRNA Co-Expression
Set type: genes whose expression correlates most with the named gene across public RNA-seq samples
Resource: https://amp.pharm.mssm.edu/lnchub/

Genes (100):
- TSSK3 (testis specific serine kinase 3)
- ZNF141 (zinc finger protein 141)
- PARVG (parvin gamma)
- GOLGA8Q (golgin A8 family member Q)
- NPIPB13 (nuclear pore complex interacting protein family, member B13)
- DOCK5 (dedicator of cytokinesis 5)
- SREK1 (splicing regulatory glutamic acid and lysine rich protein 1)
- GOLGA8T (golgin A8 family member T)
- RGL3 (ral guanine nucleotide dissociation stimulator like 3)
- RSRP1 (arginine and serine rich protein 1)
- FAM111A (FAM111 trypsin like peptidase A)
- PAX8 (paired box 8)
- SLC26A8 (solute carrier family 26 member 8)
- PAN3 (poly(A) specific ribonuclease subunit PAN3)
- EMB (embigin)
- AGAP5 (ArfGAP with GTPase domain, ankyrin repeat and PH domain 5)
- MACROH2A1 (macroH2A.1 histone)
- RBM26 (RNA binding motif protein 26)
- RBM5 (RNA binding motif protein 5)
- ZNF493 (zinc finger protein 493)
- ARID1B (AT-rich interaction domain 1B)
- MZF1 (myeloid zinc finger 1)
- LRRC37A (leucine rich repeat containing 37A)
- NPIPB3 (nuclear pore complex interacting protein family member B3)
- GAB3 (GRB2 associated binding protein 3)
- DDX17 (DEAD-box helicase 17)
- RGL4 (ral guanine nucleotide dissociation stimulator like 4)
- WDR27 (WD repeat domain 27)
- LINGO3 (leucine rich repeat and Ig domain containing 3)
- ELF2 (E74 like ETS transcription factor 2)
- GOLGA8R (golgin A8 family member R)
- TEC (tec protein tyrosine kinase)
- ACCS (1-aminocyclopropane-1-carboxylate synthase homolog (inactive))
- SPDYE16 (speedy/RINGO cell cycle regulator family member E16)
- ZNF431 (zinc finger protein 431)
- TEX52 (testis expressed 52)
- OR2W3 (olfactory receptor family 2 subfamily W member 3)
- DNAH1 (dynein axonemal heavy chain 1)
- RREB1 (ras responsive element binding protein 1)
- NPIPB12 (nuclear pore complex interacting protein family member B12)
- TSSK4 (testis specific serine kinase 4)
- ARRDC5 (arrestin domain containing 5)
- PARP8 (poly(ADP-ribose) polymerase family member 8)
- RNF24 (ring finger protein 24)
- SLC25A29 (solute carrier family 25 member 29)
- BTBD18 (BTB domain containing 18)
- FNBP4 (formin binding protein 4)
- GOLGA8J (golgin A8 family member J)
- SPDYE21 (speedy/RINGO cell cycle regulator family member E21)
- C11orf21 (chromosome 11 open reading frame 21)
- OGT (O-linked N-acetylglucosamine (GlcNAc) transferase)
- TTC17 (tetratricopeptide repeat domain 17)
- TSGA10 (testis specific 10)
- NPIPB9 (nuclear pore complex interacting protein family member B9)
- RAB44 (RAB44, member RAS oncogene family)
- ZNF506 (zinc finger protein 506)
- ATG16L2 (autophagy related 16 like 2)
- NPIPB2 (nuclear pore complex interacting protein family member B2)
- SZT2 (SZT2 subunit of KICSTOR complex)
- ARL17A (ARF like GTPase 17A)
- CCDC200 (coiled-coil domain containing 200)
- TRIM58 (tripartite motif containing 58)
- NPIPB5 (nuclear pore complex interacting protein family member B5)
- ZNF763 (zinc finger protein 763)
- ATXN3 (ataxin 3)
- RFX8 (regulatory factor X8)
- PNISR (PNN interacting serine and arginine rich protein)
- NPIPB8 (nuclear pore complex interacting protein family member B8)
- ARL17B (ARF like GTPase 17B)
- ZNF169 (zinc finger protein 169)
- CCNL1 (cyclin L1)
- GOLGA8O (golgin A8 family member O)
- HSH2D (hematopoietic SH2 domain containing)
- BAZ2B (bromodomain adjacent to zinc finger domain 2B)
- NXF1 (nuclear RNA export factor 1)
- AGAP4 (ArfGAP with GTPase domain, ankyrin repeat and PH domain 4)
- CARD8 (caspase recruitment domain family member 8)
- LRP5L (LDL receptor related protein 5 like (pseudogene))
- NUTM2G (NUT family member 2G)
- CNTRL (centriolin)
- CSF3R (colony stimulating factor 3 receptor)
- GOLGA8K (golgin A8 family member K)
- EBLN2 (endogenous Bornavirus like nucleoprotein 2)
- LRRC37A2 (leucine rich repeat containing 37 member A2)
- SRSF11 (serine and arginine rich splicing factor 11)
- LENG8 (leukocyte receptor cluster member 8)
- IQCN (IQ motif containing N)
- NKTR (natural killer cell triggering receptor)
- NFE2 (nuclear factor, erythroid 2)
- RNPC3 (RNA binding region (RNP1, RRM) containing 3)
- ZNF439 (zinc finger protein 439)
- ACIN1 (apoptotic chromatin condensation inducer 1)
- NPIPB6 (nuclear pore complex interacting protein family member B6)
- GOLGA8N (golgin A8 family member N)
- AGAP6 (ArfGAP with GTPase domain, ankyrin repeat and PH domain 6)
- NPIPB4 (nuclear pore complex interacting protein family member B4)
- NPIPB11 (nuclear pore complex interacting protein family member B11)
- FAM229A (family with sequence similarity 229 member A)
- SPDYE6 (speedy/RINGO cell cycle regulator family member E6)
- GOLGA8H (golgin A8 family member H)

Gene list: LINC02591
